Organism: Homo sapiens
Source: Enrichr library BioPlex 2017
Set type: proteins that physically interact with the named protein or belong to its complex
Resource: http://bioplex.hms.harvard.edu/

Genes (17):
- POC5 (POC5 centriolar protein)
- GMCL1 (germ cell-less 1, spermatogenesis associated)
- CCDC51 (coiled-coil domain containing 51)
- SSBP4 (single stranded DNA binding protein 4)
- ACTA2 (actin alpha 2, smooth muscle)
- HSF2 (heat shock transcription factor 2)
- CFAP298 (cilia and flagella associated protein 298)
- KIR3DS1 (killer cell immunoglobulin like receptor, three Ig domains and short cytoplasmic tail 1)
- PDE4DIP (phosphodiesterase 4D interacting protein)
- SF3A1 (splicing factor 3a subunit 1)
- DDX19B (DEAD-box helicase 19B)
- ZIC1 (Zic family zinc finger 1)
- SINHCAF (SIN3-HDAC complex associated factor)
- TBC1D22B (TBC1 domain family member 22B)
- AIRE (autoimmune regulator)
- FTH1 (ferritin heavy chain 1)
- VNN2 (vanin 2)

Set: GM2A
